Therapeutic Target Database, literature-reported target

Drugs by highest clinical status
Terminated: AMT-030 (modulator)

Function: Catalyzes  L-alanine and glyoxylate to  pyruvate and glycine. Participates in alanine and aspartate metabolism and glycine, serine and threonine metabolism.
EC number: EC 2.6.1.51
Class: Transaminase
Synonyms: Serine--pyruvate aminotransferase; SPAT; Alanine--glyoxylate aminotransferase; AGT1; AGT
Gene: AGXT
Target: Alanine glyoxylate aminotransferase (AGXT)
